Organism: Drosophila melanogaster
Source: Alliance of Genome Resources curated wild-type expression

Genes expressed here (13):
- AstA (Allatostatin A): (adult stage, immunohistochemistry) PMID:26801353; (adult stage, immunohistochemistry) PMID:27689358; 1 more
- CCHa1 (CCHamide-1): (adult stage, RNA in situ) PMID:24098432
- CCHa2 (CCHamide-2): (adult stage, RNA in situ) PMID:24098432; (adult stage, immunohistochemistry) PMID:24098432
- Dh31 (Diuretic hormone 31): (adult stage, immunohistochemistry) PMID:26801353
- Dh44-R2 (Diuretic hormone 44 receptor 2): (adult stage, in situ reporter) PMID:26074004
- dind (diamond): (adult stage, in situ reporter) PMID:35115400
- GATAe (GATAe): (adult stage, RNA in situ) PMID:26719127
- lncRNA:CR46040 (long non-coding RNA:CR46040): (adult stage, transcript expression) PMID:36930573
- NPF (neuropeptide F): (adult stage, immunohistochemistry) PMID:30248087
- Phb1 (Prohibitin 1): (adult stage, in situ reporter) PMID:35115400
- Phb2 (Prohibitin 2): (adult stage, in situ reporter) PMID:35115400
- pros (prospero): (adult stage, immunohistochemistry) PMID:21984734
- Tk (Tachykinin): (adult stage, in situ reporter) PMID:30248087

Further genes annotated to more specific terms (4):
Lkr, Sxl, Burs, msl-2

Structure: adult enteroendocrine cell
Diploid endocrine cell which is part of the adult midgut epithelium. There are approximately 1100 of these cells in an adult midgut (Chen et al., 2016). They develop from enteroendocrine precursor cells (Chen et al., 2018).
Identifier: FBbt:00047149
Synonyms: ee
Parent terms: is a enteroendocrine cell; is a adult midgut epithelial cell
Child terms with annotated genes: enteroendocrine cell of posterior adult midgut epithelium (5)
